GO term: mRNA 3'-end processing by stem-loop binding and cleavage
Species: Rattus norvegicus
Database: Gene Ontology annotations
Description: Any mRNA 3'-end processing that involves the binding to and cleavage of a stem-loop structure. For example, histone mRNAs contain a highly conserved stem-loop sequence at the 3' end of the mRNA with a 6 base pairs (bp) stem and a 4-nt loop. The mRNA is cleaved between these two elements, after the fourth or fifth nucleotide, which is typically an adenosine.
Identifier: GO:0006398
Parent terms: is a histone mRNA metabolic process; is a mRNA 3'-end processing
Aspect: biological process
Evidence codes: IBA biological aspect of ancestor; IEA electronic annotation; ISO sequence orthology

Genes annotated directly (8):
- Cpsf3 (cleavage and polyadenylation specific factor 3): involved in, IEA; ISO
- Slbp (stem-loop histone mRNA binding protein): involved in, IBA; IEA; ISO
- Cpsf2 (cleavage and polyadenylation specific factor 2): involved in, IEA; ISO
- Lsm10 (LSM10, U7 small nuclear RNA associated): involved in, IBA
- Zfp473 (zinc finger protein 473): involved in, ISO
- Slbpl (stem-loop binding protein like): involved in, IBA
- Lsm11 (LSM11, U7 small nuclear RNA associated): involved in, IEA; ISO
- Fip1l1 (factor interacting with PAPOLA and CPSF1): involved in, IBA
